Organism: Homo sapiens
Source: Probes & Drugs

Targets (4):
- MC1R (melanocortin 1 receptor): cellular pActivity 5.96
- MC3R (melanocortin 3 receptor): cellular pActivity 8.82
- MC4R (melanocortin 4 receptor): cellular pActivity 6.61
- MC5R (melanocortin 5 receptor): cellular pActivity 6.78

Compound: [D-Trp8]-γ-MSH
